GO term: fungal-type cell wall biogenesis
Species: Candida tropicalis MYA-3404
Database: Gene Ontology annotations
Description: A cellular process that results in the biosynthesis of constituent macromolecules, assembly, and arrangement of constituent parts of a fungal-type cell wall. The fungal-type cell wall contains beta-glucan and may contain chitin.
Identifier: GO:0009272
Parent terms: is a cell wall biogenesis; is a fungal-type cell wall organization or biogenesis
Child terms with annotated genes: fungal-type cell wall polysaccharide biosynthetic process (14); fungal-type cell wall beta-glucan metabolic process (9); fungal-type cell wall assembly (7)
Aspect: biological process
Evidence codes: IEA electronic annotation

Genes annotated directly: acts upstream of or within, IEA (37):
SOK1, BEM2, OPY2, DPM2, SAC1, SSU81, CHK1, CTRG_03808, DFG5, POP2, CTRG_05122, ZCF31, PEP12, DPM3, PGA59, HOS1, BIG1, HXK1, GCN5, ZCF21, DPM1, GOA1, PIR1, CWH8, CDA2,
SMP3, CEK1, SLA1, KRE6, GAL10, CTRG_04738, CTRG_04349, DCW1, GDA1, CTRG_03152, GAL102, OCH1

Further genes annotated to more specific terms (26):
BMT3, CAG1, CTRG_00085, CTRG_01208, CTRG_01210, CTRG_03754, CTRG_04127, CTRG_04668, CTRG_04850, CTRG_05630, CWH41, ENG1, GPA2, HHF1, HHT21, KRE5, MDM10, MDM34, MNN10, MNN4-4, MNS1, ROT2, SMI1, TPK1, TPK2,
XOG1
